Organism: Rattus norvegicus
Source: Alliance of Genome Resources disease annotations
Evidence codes: IEA electronic annotation

Associated genes (2):
- Pex5l (peroxisomal biogenesis factor 5-like): implicated via orthology, IEA based on Pex5 (Dme)
- Pex5 (peroxisomal biogenesis factor 5): implicated via orthology, IEA based on PEX5 (Hsa), Pex5 (Dme)

Disease: peroxisome biogenesis disorder 2A
A Zellweger syndrome that has material basis in homozygous mutation in the PEX5 gene on chromosome 12p13.
Identifier: DOID:0080477
Synonyms: PBD2A; peroxisome biogenesis disorder 2A (Zellweger)
Parent terms: is a peroxisomal biogenesis disorder; is a Zellweger syndrome
